# Dentinogenesis imperfecta

Organism: Homo sapiens
Source: Enrichr library Jensen DISEASES
Set type: genes associated with a disease
Resource: http://diseases.jensenlab.org/

Genes (25):
- AMBN (ameloblastin)
- AMELX (amelogenin X-linked)
- BGN (biglycan)
- BMP1 (bone morphogenetic protein 1)
- COL1A1 (collagen type I alpha 1 chain)
- COL1A2 (collagen type I alpha 2 chain)
- CRTAP (cartilage associated protein)
- DLX3 (distal-less homeobox 3)
- DMP1 (dentin matrix acidic phosphoprotein 1)
- DSPP (dentin sialophosphoprotein)
- ENAM (enamelin)
- FAM163A (family with sequence similarity 163 member A)
- FKBP10 (FKBP prolyl isomerase 10)
- HRAS (HRas proto-oncogene, GTPase)
- IBSP (integrin binding sialoprotein)
- MEP1B (meprin A subunit beta)
- MEPE (matrix extracellular phosphoglycoprotein)
- MMP20 (matrix metallopeptidase 20)
- MMP25 (matrix metallopeptidase 25)
- MSX1 (msh homeobox 1)
- P3H1 (prolyl 3-hydroxylase 1)
- PAX9 (paired box 9)
- SEC24D (SEC24 homolog D, COPII component)
- SMPD3 (sphingomyelin phosphodiesterase 3)
- TMEM38B (transmembrane protein 38B)
